# ATRIAL FIBRILLATION, FAMILIAL, 1 (disorder)

Organism: Homo sapiens
Source: DisGeNET, curated associations
Class: Disease or Syndrome

Associated genes (22):
- PITX2 (paired like homeodomain 2): score 0.40; ORPHANET; 1 papers
- NKX2-5 (NK2 homeobox 5): score 0.30; ORPHANET; 2 papers
- GATA4 (GATA binding protein 4): score 0.30; ORPHANET; 3 papers
- GATA6 (GATA binding protein 6): score 0.30; ORPHANET; 3 papers
- GJA5 (gap junction protein alpha 5): score 0.30; ORPHANET; 1 papers
- KCNA5 (potassium voltage-gated channel subfamily A member 5): score 0.30; ORPHANET; 2 papers
- KCNE1 (potassium voltage-gated channel subfamily E regulatory subunit 1): score 0.30; ORPHANET; 1 papers
- KCNJ2 (potassium inwardly rectifying channel subfamily J member 2): score 0.30; ORPHANET; 1 papers
- KCNQ1 (potassium voltage-gated channel subfamily Q member 1): score 0.30; ORPHANET; 2 papers
- MYL4 (myosin light chain 4): score 0.30; ORPHANET; 1 papers
- NPPA (natriuretic peptide A): score 0.30; ORPHANET; 1 papers
- SCN1B (sodium voltage-gated channel beta subunit 1): score 0.30; ORPHANET; 1 papers
- SCN2B (sodium voltage-gated channel beta subunit 2): score 0.30; ORPHANET; 1 papers
- SCN4B (sodium voltage-gated channel beta subunit 4): score 0.30; ORPHANET; 1 papers
- SCN5A (sodium voltage-gated channel alpha subunit 5): score 0.30; ORPHANET; 3 papers
- TTN (titin): score 0.30; ORPHANET; 1 papers
- NUP155 (nucleoporin 155): score 0.30; ORPHANET; 1 papers
- KCNE2 (potassium voltage-gated channel subfamily E regulatory subunit 2): score 0.30; ORPHANET; 1 papers
- ABCC9 (ATP binding cassette subfamily C member 9): score 0.30; ORPHANET; 1 papers
- SCN3B (sodium voltage-gated channel beta subunit 3): score 0.30; ORPHANET; 2 papers
- NKX2-6 (NK2 homeobox 6): score 0.30; ORPHANET; 1 papers
- GATA5 (GATA binding protein 5): score 0.30; ORPHANET; 3 papers

UMLS: C1843687
